Set: COL11A1
Species: Homo sapiens
Database: Harmonizome dataset Pathway Commons Protein-Protein Interactions
Description: collagen, type XI, alpha 1. This gene encodes one of the two alpha chains of type XI collagen, a minor fibrillar collagen. Type XI collagen is a heterotrimer but the third alpha chain is a post-translationally modified alpha 1 type II chain. Mutations in this gene are associated with type II Stickler syndrome and with Marshall syndrome. A single-nucleotide polymorphism in this gene is also associated with susceptibility to lumbar disc herniation. Multiple transcript variants have been identified for this gene. [provided by RefSeq, Nov 2009] (NCBI Entrez Gene Database, 1301)
Link: http://www.ncbi.nlm.nih.gov/gene/1301
Set type: interacting protein
Association: protein-protein associations from low-throughput or high-throughput protein-protein interaction data
Measurement: association by data aggregation

Genes (23):
P3H1 COLGALT2 TLL1 PCOLCE2 FBXL19 ADAMTS14 PCOLCE P3H3 COLGALT1 PLOD3 PPIB CRTAP UBC PLOD1 PLOD2 TLL2 ADAMTS3 DDR1 BMP1 P3H2 ITGAV FYN ADAMTS2
